# adrenocorticotropic hormone secreting cell

Organism: Danio rerio
Source: ZFIN single-gene phenotypes, by affected structure or process
Aspect: zebrafish anatomy

A basophil cell of the anterior pituitary that produces adrenocorticotropic hormone, or corticotropin.

Genes whose perturbation gives this phenotype (5):
- six1b (SIX homeobox 1b): (decreased amount) six1b<fr16/fr16> ZDB-PUB-090914-24; (absent) six1b<fr15/fr15> ZDB-PUB-090914-24
- gli2b (GLI family zinc finger 2b): (decreased amount) WT + MO3-gli2b ZDB-PUB-081217-8
- gli2a (GLI family zinc finger 2a): (decreased amount) WT + MO1-gli2a ZDB-PUB-081217-8
- gli1 (GLI family zinc finger 1): (decreased amount) gli1<ts269/ts269> ZDB-PUB-081217-8
- eya1 (EYA transcriptional coactivator and phosphatase 1): (absent) eya1<t22744/t22744> ZDB-PUB-040202-1

Identifier: ZFA:0009216
Synonyms: corticotrope; corticotroph; corticotropin hormone secreting cell
Parent terms: is a anatomical entity; is a peptide hormone secreting cell; part of rostral pars anterior
